Disease: hereditary spastic paraplegia 18B
Species: Homo sapiens
Database: Rat Genome Database disease ontology annotations
Description: A hereditary spastic paraplegia 18 that has material basis in homozygous mutation in the ERLIN2 gene on chromosome 8p11.
Identifier: DOID:0070641
Synonyms: autosomal recessive spastic paraplegia 18; autosomal recessive spastic paraplegia 18B; autosomal recessive spastic paraplegia type 18; IDMDC; intellectual disability, motor dysfunction, and joint contractures; spastic paraplegia 18B
Parent terms: is a autosomal recessive disease; is a hereditary spastic paraplegia 18
Evidence codes: IAGP association of genotype and phenotype

Genes annotated directly (1):
- ERLIN2 (ER lipid raft associated 2): IAGP from ClinVar; IAGP from OMIM; IAGP from ClinVar PMID:25741868
